Organism: Rattus norvegicus
Source: Gene Ontology annotations
Aspect: biological process
Evidence codes: ISO sequence orthology

Genes annotated directly (2):
- Chrd (chordin): involved in, ISO
- Lox (lysyl oxidase): acts upstream of or within, ISO

GO term: descending aorta development
The progression of the descending aorta over time, from its initial formation to the mature structure. The descending aorta is the portion of the aorta in a two-pass circulatory system from the arch of aorta to the point where it divides into the common iliac arteries. In a two-pass circulatory system blood passes twice through the heart to supply the body once.
Identifier: GO:0035906
Parent terms: is a animal gross anatomical part developmental process; part of aorta development
